# L-Phenylalanine

Organism: Homo sapiens
Source: Harmonizome dataset HMDB Metabolites of Enzymes
Set type: metabolite
Association: protein-metabolite associations by manual literature curation
Measurement: association by literature curation

The L-enantiomer of phenylalanine. (Chemical Entities of Biological Interest Ontology, CHEBI_17295)

Genes (18):
FARSB, PAH, KYAT1, PRDX6, SLC16A10, SLC7A8, DDC, IL4I1, FARS2, GOT2, TAT, TH, MPO, GOT1, ACE2, LPO, FARSA, EPX

Link: http://www.hmdb.ca/metabolites/HMDB00159
